# hemangiopericytoma

Organism: Homo sapiens
Source: Enrichr library DisGeNET
Set type: genes associated with a disease
Resource: https://www.disgenet.org

Genes (13):
CD34, CD6, CDK2, CDKN2A, CTNNB1, IGF2, IGFBP6, MDM2, NAB2, NF2, STAT6, TP53, USP14
